Organism: Saccharomyces cerevisiae S288C
Source: Alliance of Genome Resources disease annotations
Evidence codes: IEA electronic annotation; IMP mutant phenotype; ISS sequence or structural similarity

Associated genes (1):
- PRE2 (proteasome core particle subunit beta 5): implicated, IMP PMID:40140419; ISS based on PSMB8 (Hsa) PMID:40140419 | implicated via orthology, IEA based on PSMB8 (Hsa)

Disease: proteasome-associated autoinflammatory syndrome 1
A proteasome-associated autoinflammatory syndrome that is characterized by early childhood onset of annular erythematous plaques on the face and extremities with subsequent development of partial lipodystrophy and laboratory evidence of immune dysregulation and that has material basis in homozygous or compound heterozygous mutation in the PSMB8 gene on chromosome 6p21. Digenic forms of PRAAS1 can be caused by heterozygous mutation in the PSMB8 gene and heterozygous mutation in either the PSMA3 gene on chromosome 14q23 or in the PSMB4 on chromosome 1q21.
Identifier: DOID:0050553
Synonyms: ALDD; autoinflammation, lipodystrophy, and dermatosis syndrome; CANDLE; chronic atypical neutrophilic dermatosis with lipodystrophy and elevated temperature syndrome; JMP syndrome; joint contractures, muscular atrophy, microcytic anemia, and panniculitis-induced lipodystrophy
Parent terms: is a autosomal recessive disease; is a proteasome-associated autoinflammatory syndrome; is a digenic disease
